monoacylglycerol biosynthetic process
Sus scrofa, Gene Ontology annotations

The chemical reactions and pathways resulting in the formation of monoacylglycerol, any ester of glycerol in which any one of its hydroxyl groups has been acylated with a fatty acid, the other being non-esterified.

Identifier: GO:0006640
Synonyms: monoacylglycerol anabolism; monoacylglycerol biosynthesis; monoacylglycerol formation; monoacylglycerol synthesis; monoglyceride biosynthesis; monoglyceride biosynthetic process
Parent terms: is a monoacylglycerol metabolic process; is a acylglycerol biosynthetic process
Aspect: biological process
Evidence codes: IEA electronic annotation

Genes annotated directly (3):
- AWAT2 (acyl-CoA wax alcohol acyltransferase 2): involved in, IEA
- DGAT1 (diacylglycerol O-acyltransferase 1): involved in, IEA
- DGAT2L6 (diacylglycerol O-acyltransferase 2 like 6): involved in, IEA
